peripheral blood lymphocyte
Homo sapiens, TISSUES (Jensen lab), knowledge channel; confidence from 1 to 5

Peripheral blood lymphocytes are mature lymphocytes that circulate in the blood, rather than localising to organs, such as the spleen or lymph nodes. They comprise T cells, NK cells and B cells.

Identifier: BTO:0004729
Parent terms: is a lymphocyte; is a peripheral blood mononuclear cell
Aspect: BrendaTissueOBO

Genes annotated directly: confidence 4, UniProtKB-RC (26):
- ICOSLG (inducible T cell costimulator ligand)
- NRTN (neurturin)
- HSP90AA1 (heat shock protein 90 alpha family class A member 1)
- CD82 (CD82 molecule)
- KIR3DL1 (killer cell immunoglobulin like receptor, three Ig domains and long cytoplasmic tail 1)
- NFATC1 (nuclear factor of activated T cells 1)
- IL13 (interleukin 13)
- CXCR4 (C-X-C motif chemokine receptor 4)
- KTN1 (kinectin 1)
- FAS (Fas cell surface death receptor)
- POU2AF1 (POU class 2 homeobox associating factor 1)
- CFLAR (CASP8 and FADD like apoptosis regulator)
- LCK (LCK proto-oncogene, Src family tyrosine kinase)
- UBE2D2 (ubiquitin conjugating enzyme E2 D2)
- IRAK3 (interleukin 1 receptor associated kinase 3)
- TNFRSF10D (TNF receptor superfamily member 10d)
- HMGN2 (high mobility group nucleosomal binding domain 2)
- APC (APC regulator of Wnt signaling pathway)
- STAMBPL1 (STAM binding protein like 1)
- STAMBP (STAM binding protein)
- FASTK (Fas activated serine/threonine kinase)
- NR1D2 (nuclear receptor subfamily 1 group D member 2)
- TSPAN7 (tetraspanin 7)
- SLC7A5 (solute carrier family 7 member 5)
- MKKS (MKKS centrosomal shuttling protein)
- SIPA1 (signal-induced proliferation-associated 1)
